Disease: Cerebral ventriculomegaly
Species: Homo sapiens
Database: DisGeNET, all sources
UMLS: C1531647
Class: Finding

Score 0.3 or more (7):
CCDC88C, CCND2, SIN3A, HYDIN, CRPPA, THAS, IFT122

Score 0.1 to 0.3 (403):
ADORA1, ACTA2, ADAR, AHCY, AMPD2, ASNS, RERE, ATP1A1, ALDH7A1, KIF1A, BMP2, BRCA1, BRCA2, BUB1B, CAV1, CDC42, CDK6, CHD3, CHD4, CLCN4, COL3A1, COL4A2, CPT2, CSF1R, CTBP1,
CTNNB1, DAG1, DDX3X, DHCR7, DHCR24, DKC1, DNAH5, DNMT3A, PHC1, EGF, EIF2S3, EML1, ERCC2, ERCC3, ERCC4, EXT1, FANCA, FANCC, FANCD2, FANCE, FANCB, FANCF, FANCG, FBN1, FBP1,
FKTN, FGFR1, FGFR3, FGFR2, FOXG1, FLI1, FLII, FOS, MTOR, GABRD, DRC4, GBA1, GLB1, GLUL, GNAO1, GRM1, GTF2E2, HTT, HNRNPU, HRAS, HSD17B4, SNHG14, KRAS, L1CAM, LETM1,
MECP2, MEF2C, KMT2A, MOCS1, MOCS2, MT-ATP6, MT-CO1, MT-CO2, MT-CO3, MT-ND1, MT-ND4, MT-ND5, MT-ND6, MT-TF, MT-TH, MT-TL1, MT-TQ, MT-TS1, MT-TS2, MT-TW, TRIM37, NDN, NDUFA6, NDUFB8, NDUFS2,
NFIA, NFIX, OCRL, OPHN1, PAFAH1B1, PARN, PAX6, PCNT, PDGFB, PDGFRB, PDHA1, PIK3CA, PPARG, PPP2CA, PPP2R1A, PPP2R5D, PRNP, PTCH1, QARS1, RAD21, RAD51, RAD51C, RAP1A, RAP1B, RPGR,
RPS6KA3, SHH, STIL, SKI, SLC6A9, SLC20A2, SLC25A1, SMO, SNRPN, SON, SOX9, SPAG1, CDKL5, STXBP1, SURF1, TAF1, TAF13, TBCD, TBCE, TERT, TNNI3, TRPS1, TYROBP, KDM6A, WHCR,
NSD2, XRCC2, XRCC4, YY1, YWHAE, MKRN3, ZNF148, RNF113A, TUBA1A, KMT2D, SMC1A, NAA10, EOMES, CUL4B, OFD1, KCNAB2, DCHS1, DNAH11, MPDZ, SUCLA2, AP1S2, HERC2, HERC1, SMC3, CTDP1,
AP4M1, XPR1, LARGE1, COPB2, ADGRG1, ZNHIT3, LONP1, PLAA, GABBR2, CEP135, ZEB2, KIAA0753, FIG4, KIF14, MED12, SLC12A6, SCO2, AKT3, TSFM, MKRN3-AS1, APC2, KATNB1, CCNO, WARS2, EMG1,
MAD2L2, SLC9A6, DEAF1, RNASEH2A, AGPAT2, POMT1, MTHFS, CTCF, FARS2, AP4B1, RAI1, CPLX1, CLP1, CIT, PLPBP, USP18, TREX1, PNKP, NTNG1, CILK1, DHX30, RAB18, MAST1, CEP152, IQSEC2,
ANKLE2, KANK1, RHOBTB2, VPS13A, BICD2, NCAPD3, SPECC1L, ADNP, AP4E1, TGDS, PIGN, DNAAF11, SHPK, NPAP1, NIPBL, RTTN, NDUFAF3, SAMHD1, SH2B1, DNAH1, SETBP1, KIFBP, PHGDH, HIBCH, TINF2,
BSCL2, CYFIP2, DNAI1, ZBTB11, STK36, INTU, DISC1, HTRA2, OSTM1, SETD2, UBE2T, ANKRD11, GPSM2, PYCR2, GMPPB, POMT2, TPRKB, MRPS16, TRAPPC12, NME8, MBTPS2, ZMYND10, OTUD6B, RTEL1, FGFRL1,
TREM2, TMCO1, MAGEL2, CNNM2, NDE1, DNAAF5, RNF125, CCDC40, FANCL, ODAD2, RFWD3, DNAAF2, SETD5, FANCI, ASXL2, TRAPPC14, FOXRED1, POMGNT1, OSGEP, CCDC88A, CDK5RAP2, NGLY1, VPS11, CPAP, HDAC8,
WDR45B, CFAP298, KNL1, MYORG, ARID1B, KIDINS220, COG6, ARHGAP31, HECW2, CC2D2A, RNF213, ZSWIM6, FANCM, SLC25A19, ZNF335, PRDM16, SLC39A8, IFIH1, NSD1, DNAI2, ACD, FKRP, RNASEH2B, FAT4, ROGDI,
MCPH1, PALB2, SNIP1, EHMT1, SPG11, WDR26, CEP63, KLHL15, COL18A1, ISCA1, MED25, PUS3, ODAD4, DNAL1, JAM3, RSPH3, BRIP1, RNASEH2C, BLTP1, TRAF7, TMEM107, GFM2, COG8, SLX4, LMNB2,
MFSD2A, POMGNT2, CFAP300, DRC2, RSPH1, UBE3B, STRADA, DRC1, ODAD1, TBCK, IFT43, CHST14, C12orf57, LRRC56, ODAD3, TRAPPC6B, DNAAF1, NADK2, MPLKIP, VPS37A, DNAAF6, B3GLCT, PWAR1, CEP120, TMTC3,
DNAAF4, SASS6, ARX, TAPT1, HEPACAM, RSPH9, PHACTR1, GAS2L2, ASPM, SLC13A5, CAVIN1, WDR62, SUMF1, CRB2, SNORD115-1, CCDC39, NEXMIF, MCIDAS, RSPH4A, DNAAF3, DNAJB13, KIF7, DNAAF19, MYMK, GTF2H5,
PWRN1, SNORD116-1, OCLN
